Organism: Homo sapiens
Source: miEAA, GO Annotations indirect mature

microRNAs (10):
- hsa-miR-329-3p
- hsa-miR-362-3p
- hsa-miR-377-3p
- hsa-miR-3941
- hsa-miR-4789-3p
- hsa-miR-499a-3p
- hsa-miR-499b-3p
- hsa-miR-603
- hsa-miR-8485
- hsa-miR-96-3p

microRNA set: regulation of cardiac muscle hypertrophy in response to stress (GO:1903242)
